# LINC01029

Organism: Homo sapiens
Source: Enrichr library lncHUB lncRNA Co-Expression
Set type: genes whose expression correlates most with the named gene across public RNA-seq samples
Resource: https://amp.pharm.mssm.edu/lnchub/

Genes (100):
BEND2, CCDC166, CNBD1, CT45A2, CT45A5, CT45A6, CT45A7, CT45A8, CT45A9, CT47A1, CT47A10, CT47A11, CT47A12, CT47A2, CT47A3, CT47A4, CT47A5, CT47A6, CT47A7, CT47A8, CT47A9, CT47B1, CT55, CTAG1A, CTAG1B,
CTAG2, CXorf51A, CXorf51B, DCAF8L2, DEFB110, DSG4, DUSP5, DUSP9, EZHIP, FAM169BP, FAM47B, FOXR2, FRG2, FRG2B, FTHL17, GAGE1, GAGE10, GAGE12B, GAGE12C, GAGE12D, GAGE12E, GAGE12F, GAGE12G, GAGE12H, GAGE12J,
GAGE13, GAGE2A, GAGE2E, H2BW1, HMGA2, IGFBP3, KIR2DL3, KIR3DL1, KIR3DL3, LRRC38, LVRN, MAGEA1, MAGEA10, MAGEA11, MAGEB18, MAGEB6B, MAGEC1, MAGEC2, MORC1, MS4A13, NXF2, NXF2B, NXF5, OR51B4, OR51B5,
PAGE1, PAGE3, PASD1, PDPN, PPP4R3C, PYDC2, RBM46, RFPL4AL1, RHOXF2, RHOXF2B, SAGE1, SEMA7A, SLC35G1, SLCO4A1, SPP1, TCP11X2, TEX13A, TEX13D, TRMT6, TUBA3C, USP40, VCX, VCX2, VCX3A, VCX3B
